Organism: Homo sapiens
Source: GenCC gene-disease validity submissions

Genes (1):
- LRP4 (LDL receptor related protein 4): limited (semidominant, Ambry Genetics); limited (autosomal dominant, PanelApp Australia) PMID:20381006 PMID:21471202

Disease: sclerosteosis 2
Identifier: MONDO:0013679
